# T3 nucleus pulposus

Organism: Mus musculus
Source: Alliance of Genome Resources curated wild-type expression
Aspect: anatomical structure

Genes expressed here (2):
- Cdh2 (cadherin 2): (TS23, RNA in situ) PMID:21267068
- Eif2b1 (eukaryotic translation initiation factor 2B, subunit alpha): (TS23, RNA in situ) PMID:21267068

Identifier: EMAPA:19497
Parent terms: is a nucleus pulposus; part of T3 intervertebral disc
